Phenotype: Male sexual dysfunction
Species: Homo sapiens
Database: Human Phenotype Ontology gene annotations
Description: A problem occurring during any phase of the male sexual response cycle that prevents the individual from experiencing satisfaction from the sexual activity
Identifier: HP:0040307
Parent terms: is a Abnormal male reproductive system physiology
Child terms with annotated genes: Decreased male libido (3); Erectile dysfunction (80)

Genes with this phenotype in their diseases (23):
- UBAP1 (ubiquitin associated protein 1): Autosomal dominant spastic paraplegia type 12 (ORPHA:100993, frequent)
- PODXL (podocalyxin like): Young-onset Parkinson disease (ORPHA:2828, occasional)
- CTSH (cathepsin H): Narcolepsy type 1 (ORPHA:2073, frequent)
- HLA-DQB1 (major histocompatibility complex, class II, DQ beta 1): Narcolepsy type 1 (ORPHA:2073, frequent)
- PARK7 (Parkinsonism associated deglycase): Young-onset Parkinson disease (ORPHA:2828, occasional)
- PRKN (parkin RBR E3 ubiquitin protein ligase): Young-onset Parkinson disease (ORPHA:2828, occasional)
- SNCA (synuclein alpha): Young-onset Parkinson disease (ORPHA:2828, occasional)
- HLA-DRB1 (major histocompatibility complex, class II, DR beta 1): Narcolepsy type 1 (ORPHA:2073, frequent)
- DNAJC6 (DnaJ heat shock protein family (Hsp40) member C6): Young-onset Parkinson disease (ORPHA:2828, occasional)
- ABCD1 (ATP binding cassette subfamily D member 1): Adrenomyeloneuropathy (ORPHA:139399, frequent)
- AR (androgen receptor): Partial androgen insensitivity syndrome (ORPHA:90797, very frequent)
- UCHL1 (ubiquitin C-terminal hydrolase L1): Young-onset Parkinson disease (ORPHA:2828, occasional)
- MOG (myelin oligodendrocyte glycoprotein): Narcolepsy type 1 (ORPHA:2073, frequent)
- SYNJ1 (synaptojanin 1): Young-onset Parkinson disease (ORPHA:2828, occasional)
- P2RY11 (purinergic receptor P2Y11): Narcolepsy type 1 (ORPHA:2073, frequent)
- HTRA2 (HtrA serine peptidase 2): Young-onset Parkinson disease (ORPHA:2828, occasional)
- LRRK2 (leucine rich repeat kinase 2): Young-onset Parkinson disease (ORPHA:2828, occasional)
- TNFSF4 (TNF superfamily member 4): Narcolepsy type 1 (ORPHA:2073, frequent)
- HCRT (hypocretin neuropeptide precursor): Narcolepsy type 1 (ORPHA:2073, frequent)
- PINK1 (PTEN induced kinase 1): Young-onset Parkinson disease (ORPHA:2828, occasional)
- VPS13C (vacuolar protein sorting 13 homolog C): Young-onset Parkinson disease (ORPHA:2828, occasional)
- ZNF365 (zinc finger protein 365): Narcolepsy type 1 (ORPHA:2073, frequent)
- RTN2 (reticulon 2): Autosomal dominant spastic paraplegia type 12 (ORPHA:100993, frequent)

Further genes annotated to more specific terms (78):
- AIP (AHR interacting HSP90 co-chaperone)
- AKT1 (AKT serine/threonine kinase 1)
- ANOS1 (anosmin 1)
- ATXN8 (ataxin 8)
- ATXN8OS (ATXN8 opposite strand lncRNA)
- BAP1 (BRCA1 associated deubiquitinase 1)
- BMP2 (bone morphogenetic protein 2)
- BMP6 (bone morphogenetic protein 6)
- CACNA1G (calcium voltage-gated channel subunit alpha1 G)
- CCDC141 (coiled-coil domain containing 141)
- CD4 (CD4 molecule)
- CDH23 (cadherin related 23)
- CDKN1B (cyclin dependent kinase inhibitor 1B)
- CDKN2B (cyclin dependent kinase inhibitor 2B)
- CHD7 (chromodomain helicase DNA binding protein 7)
- CMPK2 (cytidine/uridine monophosphate kinase 2)
- COQ2 (coenzyme Q2, polyprenyltransferase)
- DCC (DCC netrin 1 receptor)
- DUSP6 (dual specificity phosphatase 6)
- EMX2 (empty spiracles homeobox 2)
- FEZF1 (FEZ family zinc finger 1)
- FGF17 (fibroblast growth factor 17)
- FGF8 (fibroblast growth factor 8)
- FGFR1 (fibroblast growth factor receptor 1)
- FLRT3 (fibronectin leucine rich transmembrane protein 3)
- FMR1 (fragile X messenger ribonucleoprotein 1)
- GALC (galactosylceramidase)
- GNRH1 (gonadotropin releasing hormone 1)
- GNRHR (gonadotropin releasing hormone receptor)
- GPR101 (G protein-coupled receptor 101)
- GUCY1A1 (guanylate cyclase 1 soluble subunit alpha 1)
- HAMP (hepcidin antimicrobial peptide)
- HBB (hemoglobin subunit beta)
- HESX1 (HESX homeobox 1)
- HEXB (hexosaminidase subunit beta)
- HFE (homeostatic iron regulator)
- HJV (hemojuvelin BMP co-receptor)
- HS6ST1 (heparan sulfate 6-O-sulfotransferase 1)
- IL17RD (interleukin 17 receptor D)
- IRF4 (interferon regulatory factor 4)
- JAM2 (junctional adhesion molecule 2)
- KISS1 (KiSS-1 metastasis suppressor)
- KISS1R (KISS1 receptor)
- LMNB1 (lamin B1)
- MEN1 (menin 1)
- MYORG (myogenesis regulating glycosidase)
- NAA60 (N-alpha-acetyltransferase 60, NatF catalytic subunit)
- NDNF (neuron derived neurotrophic factor)
- NDP (norrin cystine knot growth factor NDP)
- NF2 (NF2, moesin-ezrin-radixin like (MERLIN) tumor suppressor)
- NHLH2 (nescient helix-loop-helix 2)
- NR0B1 (nuclear receptor subfamily 0 group B member 1)
- NSMF (NMDA receptor synaptonuclear signaling and neuronal migration factor)
- PDGFB (platelet derived growth factor subunit B)
- PDGFRB (platelet derived growth factor receptor beta)
- PIGA (phosphatidylinositol glycan anchor biosynthesis class A)
- PIK3CA (phosphatidylinositol-4,5-bisphosphate 3-kinase catalytic subunit alpha)
- PROK2 (prokineticin 2)
- PROKR2 (prokineticin receptor 2)
- RRP12 (ribosomal RNA processing 12 homolog)
- SACS (sacsin molecular chaperone)
- SEMA3A (semaphorin 3A)
- SLC20A2 (solute carrier family 20 member 2)
- SLC40A1 (solute carrier family 40 member 1)
- SMARCB1 (SWI/SNF related BAF chromatin remodeling complex subunit B1)
- SMARCE1 (SWI/SNF related BAF chromatin remodeling complex subunit E1)
- SMO (smoothened, frizzled class receptor)
- SOX10 (SRY-box transcription factor 10)
- SPRY4 (sprouty RTK signaling antagonist 4)
- SUFU (SUFU negative regulator of hedgehog signaling)
- TAC3 (tachykinin precursor 3)
- TACR3 (tachykinin receptor 3)
- TERT (telomerase reverse transcriptase)
- TFR2 (transferrin receptor 2)
- TRAF7 (TNF receptor associated factor 7)
- TTR (transthyretin)
- WDR11 (WD repeat domain 11)
- XPR1 (xenotropic and polytropic retrovirus receptor 1)
